# Acute Asthma

Organism: Homo sapiens
Source: Harmonizome dataset DisGeNET Gene-Disease Associations
Set type: disease
Association: gene-disease associations curated from genetic association studies
Measurement: genetic association by data aggregation from genome-wide association and other genetic association studies

Genes (29):
- IL33 (interleukin 33)
- IL32 (interleukin 32)
- IL10 (interleukin 10)
- MUC5B (mucin 5B, oligomeric mucus/gel-forming)
- BET1 (Bet1 golgi vesicular membrane trafficking protein)
- IL13 (interleukin 13)
- EDN1 (endothelin 1)
- TLR4 (toll like receptor 4)
- GSTP1 (glutathione S-transferase pi 1)
- TLR9 (toll like receptor 9)
- NR4A1 (nuclear receptor subfamily 4 group A member 1)
- IL25 (interleukin 25)
- MAPK3 (mitogen-activated protein kinase 3)
- SYK (spleen associated tyrosine kinase)
- IL6 (interleukin 6)
- ARIH1 (ariadne RBR E3 ubiquitin protein ligase 1)
- TLR3 (toll like receptor 3)
- CRP (C-reactive protein)
- CXCL10 (C-X-C motif chemokine ligand 10)
- MAF (MAF bZIP transcription factor)
- TLR2 (toll like receptor 2)
- TAC1 (tachykinin precursor 1)
- CCL5 (C-C motif chemokine ligand 5)
- IGF1R (insulin like growth factor 1 receptor)
- MYDGF (myeloid derived growth factor)
- SCGB1A1 (secretoglobin family 1A member 1)
- ADRB2 (adrenoceptor beta 2)
- MUC5AC (mucin 5AC, oligomeric mucus/gel-forming)
- PPARG (peroxisome proliferator activated receptor gamma)

Link: https://www.disgenet.org/browser/0/1/0/C0582415
